# TRP channels

Organism: Rattus norvegicus
Source: Reactome, Enrichment Map gene sets
Note: members projected from human orthologs

Genes (24):
Trpm4, Trpc7, Trpv3, Trpv5, Trpv6, Trpm7, Trpv4, Mcoln1, Trpm5, Trpc1, Mcoln3, Trpc4ap, Trpm2, Mcoln2, Trpm3, Trpm6, Trpv1, Trpm1, Trpc5, Trpc3, Trpa1, Trpm8, Trpv2, Trpc4

Identifier: R-RNO-3295583.1
